Gene list: MAGEA10
Species: Homo sapiens
Database: Enrichr library huMAP
Set type: proteins that physically interact with the named protein or belong to its complex
Resource: http://proteincomplexes.org/

Genes (10):
CRTC3, ERI1, FAM216A, FOXJ2, MAGEA4, MAGEA9, NCOA2, NRIP1, PHF8, POU2F1
